# Regulatory T(Treg) cell, Breast, Breast Cancer

Organism: Mus musculus
Source: CellMarker 2.0
Tissue: Breast
Condition: Breast Cancer

Marker genes (4):
- Cd3e (CD3 antigen, epsilon polypeptide): reported as CD3; experiment (PMID 30723576)
- Foxp3 (forkhead box P3): experiment (PMID 30723576)
- Il2ra (interleukin 2 receptor, alpha chain): reported as CD25; experiment (PMID 30723576)
- Cd4 (CD4 antigen): experiment (PMID 30723576)

Cell Ontology: CL:0000670
Papers: Inhibition of Hedgehog signaling reprograms the dysfunctional immune microenvironment in breast cancer. Oncoimmunology 2019 (PMID 30723576)
